# membrane lipid biosynthetic process (GO:0046467)

Organism: Drosophila melanogaster
Source: FlyEnrichr library GO Biological Process GeneRIF Predicted zscore
Set type: genes predicted for the term from their co-expression with genes already linked to it

Genes (53):
Acsl ALiX anchor Arr2 beta-Spec betaTub97EF CG3632 crc Culd Dad dally Dif drpr Fbxl4 Gk1 Gli GNBP3 gzl if Itpr jar Kank Lpin lqf mew
Mfe2 mib1 modSP mxt Ncc69 ninaC ninaE Pcf11 per PGRP-LC PKD Pkn Rh5 rols Sap-r shf sick Spn42Da Synd t Tep4 trp tsl vari vri
wdp wit wnd
